# HP_VITRITIS

Organism: Homo sapiens
Source: MSigDB 2026.2.Hs, Human Phenotype Ontology

Vitritis. Inflammation of the vitreous body, characterized by the presence of inflammatory cells and protein exudate in the vitreous cavity. [https://orcid.org/0000-0002-0736-9199]

Members (6):
- RB1 (RB transcriptional corepressor 1)
- NDUFB11 (NADH:ubiquinone oxidoreductase subunit B11)
- HLA-A (major histocompatibility complex, class I, A)
- HCCS (holocytochrome c synthase)
- COX7B (cytochrome c oxidase subunit 7B)
- PPP2R5C (protein phosphatase 2 regulatory subunit B'gamma)

Exact source: HP:0011531
